Compounds and their targets, DGIdb
Organism: Homo sapiens

RILPIVIRINE: ERVW-4 (inhibitor; ChEMBL); SCN10A (TTD)
DORAVIRINE: ERVW-4 (negative modulator; ChEMBL)
Fluvestrant: ESR1 (CGI)
HORMONE THERAPY AGENT: ESR1 (CIViC)
Endocrine therapy: ESR1 (COSMIC)
BORIC ACID: ESR1 (DTC)
METHYLISOTHIOCYANATE: ESR1 (DTC)
4-(4-HYDROXYPHENYLSULFONYL)PHENOL: ESR1 (DTC)
GW7604: ESR1 (DTC)
ACRYLAMIDE: ESR1 (DTC)
GLYCITEIN: ESR1 (DTC)
ETHYLENEDIAMINE: ESR1 (DTC)
BENZHYDRYL 4-HYDROXYBENZOATE: ESR1 (DTC)
4-(1,1-DIETHYLPROPYL)PHENOL: ESR1 (DTC)
4-TRIETHYLGERMYLPHENOL: ESR1 (DTC)
SULFENTRAZONE: ESR1 (DTC)
ALFADEX: ESR1 (DTC)
4-METHYLBENZOIC ACID METHYL ESTER: ESR1 (DTC)
1-HYDROXY-6-(4-HYDROXY-PHENYL)-1-PHENYL-HEXAN-3-ONE (ENANTIOMERIC MIX): ESR1 (DTC)
N-PROPYL BROMIDE: ESR1 (DTC)
4,4'-OXYDIANILINE: ESR1 (DTC)
6ALPHA-HYDROXYESTRADIOL: ESR1 (DTC)
4-TRIETHYLSILYLPHENOL: ESR1 (DTC)
MONOETHANOLAMINE: ESR1 (DTC)
ALFATRADIOL: ESR1 (DTC); AR (DTC)
BENZODODECINIUM CHLORIDE: ESR1 (DTC); AR (DTC)
HYDROXYPROGESTERONE: ESR1 (DTC); AR (DTC); CYP2C19 (PharmGKB)
AMI-1: ESR1 (DTC); AR (DTC); PRMT1 (inhibitor; DTC, GuideToPharmacology)
DIETHYLSTILBESTROL DIPROPIONATE: ESR1 (DTC); HIF1A (DTC)
ARSANILIC ACID: ESR1 (DTC); KDM4E (DTC)
METHIOCARB: ESR1 (DTC); NFE2L2 (DTC)
TRIADIMEFON: ESR1 (DTC); TARDBP (DTC)
SELECTIVE ESTROGEN RECEPTOR DEGRADER AZD9496: ESR1 (OncoKB, TTD)
BN-AA-003-NY: ESR1 (TTD)
BN-CB-045: ESR1 (TTD)
Synthetic conjugated estrogen: ESR1 (TTD)
SELECTIVE ESTROGEN RECEPTOR MODULATOR TAS-108: ESR1 (TTD)
BN-AO-014: ESR1 (TTD)
BN-GU-005-DHP: ESR1 (TTD)
ATD transdermal gel: ESR1 (TTD)
